GOBP_GLYCINE_METABOLIC_PROCESS
Homo sapiens, MSigDB 2026.2.Hs, GO biological process

glycine metabolic process

Exact source: GO:0006544

Members (10):
- AMT (aminomethyltransferase)
- AGXT (alanine--glyoxylate aminotransferase)
- SHMT1 (serine hydroxymethyltransferase 1)
- GCSH (glycine cleavage system protein H)
- GLDC (glycine decarboxylase)
- SHMT2 (serine hydroxymethyltransferase 2)
- AGXT2 (alanine--glyoxylate aminotransferase 2)
- HAO1 (hydroxyacid oxidase 1)
- BAAT (bile acid-CoA:amino acid N-acyltransferase)
- GLYAT (glycine-N-acyltransferase)
